positive regulation of cell growth (GO:0030307)
Mus musculus, miEAA, GO Annotations indirect mature

microRNAs (187):
mmu-miR-1941-5p, mmu-miR-129-1-3p, mmu-miR-17-5p, mmu-miR-5127, mmu-miR-214-3p, mmu-miR-150-5p, mmu-miR-30a-5p, mmu-miR-129-2-3p, mmu-miR-1a-3p, mmu-miR-199a-3p, mmu-miR-223-3p, mmu-miR-1906, mmu-miR-152-3p, mmu-miR-741-3p, mmu-miR-302d-3p, mmu-miR-5125, mmu-miR-122-5p, mmu-miR-145a-5p, mmu-miR-466o-3p, mmu-miR-466i-5p, mmu-miR-466f-3p, mmu-miR-759, mmu-miR-339-5p, mmu-miR-34b-5p, mmu-miR-125b-2-3p,
mmu-miR-425-5p, mmu-miR-5098, mmu-miR-1950, mmu-miR-23a-3p, mmu-miR-429-3p, mmu-miR-7b-5p, mmu-miR-692, mmu-miR-3071-5p, mmu-miR-375-3p, mmu-miR-2136, mmu-miR-7a-5p, mmu-miR-370-3p, mmu-miR-3087-3p, mmu-miR-294-3p, mmu-miR-3076-5p, mmu-miR-466l-5p, mmu-miR-30c-5p, mmu-miR-466m-3p, mmu-miR-665-3p, mmu-miR-377-3p, mmu-miR-297c-5p, mmu-miR-666-3p, mmu-miR-133a-3p, mmu-miR-15b-5p, mmu-miR-182-5p,
mmu-miR-871-5p, mmu-miR-677-5p, mmu-miR-290a-5p, mmu-miR-410-3p, mmu-miR-132-3p, mmu-miR-693-5p, mmu-miR-129-5p, mmu-miR-344d-3p, mmu-miR-5135, mmu-miR-466p-5p, mmu-miR-3105-3p, mmu-miR-5101, mmu-miR-541-5p, mmu-miR-343, mmu-miR-16-5p, mmu-let-7b-5p, mmu-miR-324-3p, mmu-miR-124-3p, mmu-miR-344e-3p, mmu-miR-433-3p, mmu-miR-467f, mmu-miR-1952, mmu-miR-1907, mmu-miR-466e-5p, mmu-miR-509-5p,
mmu-miR-298-5p, mmu-miR-302b-3p, mmu-miR-449a-5p, mmu-miR-297a-5p, mmu-miR-302a-3p, mmu-miR-224-5p, mmu-miR-3473d, mmu-miR-466k, mmu-miR-181a-5p, mmu-miR-3085-3p, mmu-miR-155-5p, mmu-miR-3064-3p, mmu-miR-329-3p, mmu-miR-101a-3p, mmu-miR-194-5p, mmu-miR-10a-5p, mmu-miR-346-3p, mmu-miR-3106-5p, mmu-miR-3473a, mmu-miR-3092-3p, mmu-miR-190a-5p, mmu-miR-1224-5p, mmu-miR-710, mmu-miR-3064-5p, mmu-miR-34a-5p,
mmu-miR-3089-5p, mmu-miR-20a-5p, mmu-miR-3473c, mmu-miR-1195, mmu-miR-466a-5p, mmu-miR-204-5p, mmu-miR-23b-3p, mmu-miR-141-3p, mmu-miR-188-5p, mmu-miR-292a-5p, mmu-miR-9-5p, mmu-miR-19b-3p, mmu-miR-3110-5p, mmu-miR-26a-5p, mmu-miR-466d-5p, mmu-miR-882, mmu-miR-503-5p, mmu-miR-139-5p, mmu-miR-3113-5p, mmu-miR-546, mmu-miR-706, mmu-miR-340-5p, mmu-miR-3088-3p, mmu-miR-136-5p, mmu-miR-1960,
mmu-miR-31-5p, mmu-miR-18a-5p, mmu-miR-199a-5p, mmu-miR-335-3p, mmu-miR-291a-3p, mmu-miR-140-5p, mmu-miR-1971, mmu-miR-532-3p, mmu-miR-301b-3p, mmu-miR-212-3p, mmu-miR-466i-3p, mmu-miR-674-5p, mmu-miR-15a-5p, mmu-miR-212-5p, mmu-miR-148b-3p, mmu-miR-24-3p, mmu-miR-669c-3p, mmu-miR-495-3p, mmu-miR-3470b, mmu-miR-330-5p, mmu-miR-29b-1-5p, mmu-miR-709, mmu-miR-493-3p, mmu-miR-669b-5p, mmu-miR-185-5p,
mmu-miR-148a-3p, mmu-miR-590-3p, mmu-miR-29a-3p, mmu-miR-195a-5p, mmu-miR-1904, mmu-miR-322-5p, mmu-miR-3090-5p, mmu-miR-1981-5p, mmu-miR-679-5p, mmu-miR-362-3p, mmu-miR-717, mmu-miR-200a-3p, mmu-miR-1187, mmu-miR-342-3p, mmu-miR-297b-5p, mmu-miR-30e-5p, mmu-miR-466q, mmu-miR-362-5p, mmu-miR-210-3p, mmu-miR-3082-5p, mmu-miR-497a-5p, mmu-miR-1192, mmu-miR-105, mmu-miR-3102-3p, mmu-miR-295-3p,
mmu-miR-804, mmu-miR-494-3p, mmu-miR-211-5p, mmu-miR-3065-5p, mmu-miR-10b-5p, mmu-miR-1896, mmu-miR-99b-5p, mmu-miR-3097-3p, mmu-miR-29b-3p, mmu-miR-3098-3p, mmu-miR-342-5p, mmu-miR-149-5p
